Disease: galactosemia 4
Species: Saccharomyces cerevisiae S288C
Database: Alliance of Genome Resources disease annotations
Description: A galactosemia characterized by persistent congenital galactosemia due to deficiency of the enzyme galactose mutarotase that has material basis in homozygous or compound heterozygous mutation in the GALM gene on chromosome 2p22.
Identifier: DOID:0060969
Synonyms: GALAC4; galactosemia IV; galactosemia type 4; galactose mutarotase deficiency; GALM deficiency; GALM-RELATED CONDITION
Parent terms: is a galactosemia
Evidence codes: IEA electronic annotation

Associated genes (2):
- YHR210C (aldose 1-epimerase superfamily protein): implicated via orthology, IEA based on GALM (Hsa)
- YNR071C (aldose 1-epimerase superfamily protein): implicated via orthology, IEA based on GALM (Hsa)
